Gene list: PMC8260656-41467 2021 24380 MOESM3 ESM.xlsx-UP Down-Genes Downregulated By WTERG Versus EV Empty Vector
Species: Homo sapiens
Database: Enrichr library Rummagene signatures
Study: PMC8260656
Set type: gene sets mined from supplementary tables of open-access papers
Resource: https://rummagene.com/

Labelled up (1507):
AARS1, ABCA1, ABCA12, ABCB7, ABCE1, ABCG1, ABHD18, ABL1, ABLIM1, ACADS, ACADSB, ACE2, ACKR3, ACOXL, ACP3, ACRV1, ACSF2, ACSL1, ACSL5, ACSM3, ACSS2, ACTRT3, ACVR2B, ADAT1, ADCY9,
ADD3, ADGRG6, ADM, ADRB1, AFF1, AFG1L, AGA, AGFG1, AGR2, AIF1, AIF1L, AIFM2, AJUBA, AK3, AKAP5, AKAP7, AKAP9, ALB, ALCAM, ALDH2, ALDH3B2, ALG10, ALG10B, AMIGO2, ANAPC1,
ANG, ANKRA2, ANKRD11, ANKRD12, ANKRD2, ANKRD34A, ANKS1B, ANP32E, ANXA4, ANXA5, ANXA9, AP1S3, AP3S1, AP4S1, APH1B, APOBEC3B, APOBEC3D, APOBEC3F, APOBEC3G, APOBEC3H, APOL1, APOL2, ARG1, ARG2, ARHGAP10,
ARHGAP11A, ARHGAP18, ARHGAP19, ARHGAP27, ARHGAP28, ARHGEF9, ARL5B, ARL6IP1, ARL6IP6, ARMCX3, ARPP19, ARRDC3, ARRDC4, ASAP2, ASAP3, ASB1, ASPH, ASPHD1, ASPM, ASZ1, ATF2, ATF3, ATF7IP, ATF7IP2, ATG10,
ATG13, ATG4C, ATG9A, ATL2, ATL3, ATMIN, ATP11A, ATP1B1, ATP2A1, ATP2B1, ATP2C2, ATP8B1, ATRAID, ATXN3, ATXN7L1, AURKA, AURKB, AUTS2, B2M, B4GALNT1, BAG4, BBS2, BCHE, BCL7C, BCL9L,
BDKRB1, BDKRB2, BEND7, BHLHE40, BICD1, BIRC3, BIRC8, BIVM, BLNK, BLTP3B, BMERB1, BMX, BORA, BRAF, BRCA2, BRDT, BRWD1, BTD, BTN2A1, BTN2A2, BTN2A3P, BUB1, C1GALT1, C1QTNF3, C1QTNF6,
C1RL, C2CD3, CA14, CAB39L, CABLES1, CADPS2, CALM3, CALML3, CAMK2N1, CAMTA1, CAPN13, CAPN3, CAPZA2, CARS1, CASP4, CASP5, CASP7, CATSPERZ, CBX5, CC2D1A, CC2D2A, CCDC112, CCDC116, CCDC169-SOHLH2, CCDC85A,
CCL2, CCL20, CCL27, CCL8, CCN1, CCNA2, CCNB1, CCNB2, CCNO, CCNT1, CCSAP, CD164, CD177, CD2BP2, CD46, CD47, CD79A, CD83, CDADC1, CDC23, CDC42EP1, CDCA7L, CDH18, CDH26, CDH7,
CDHR3, CDK10, CDK8, CDKN3, CDR2, CDS2, CECR2, CENPA, CENPE, CENPF, CENPH, CENPI, CENPK, CEP120, CEP128, CEP192, CEP55, CEP63, CEP68, CEP76, CEP85L, CEP97, CERS4, CES1, CES1P1,
CFDP1, CHAC1, CHCHD2, CHCHD2P9, CHCHD7, CHD9, CHM, CHML, CHMP1A, CHMP4C, CHODL, CHRM2, CHRM3, CHST15, CIAO2A, CKAP2, CKLF, CKS2, CLDN12, CLDN8, CLEC18A, CLEC18B, CLEC18C, CLEC2D, CLEC7A,
CLIC4, CLOCK, CMC2, CMTM1, CNEP1R1, CNKSR3, CNOT7, CNP, CNST, CNTLN, CNTRL, COBL, COG3, COL16A1, COL9A3, COLEC12, COMMD10, COQ5, COTL1, CP, CPA3, CPD, CPT1C, CRAT, CREM,
CRYBG3, CRYZ, CT45A1, CT45A10, CT45A2, CT45A3, CT45A5, CT45A6, CT45A7, CT45A8, CT45A9, CTAG1A, CTAG1B, CTBS, CTH, CTSL, CTSV, CTTNBP2, CUL2, CWC22, CXCL1, CXCL2, CXCL3, CXCL5, CXCL6,
CXXC4, CYB5R5, CYP11A1, CYP20A1, CYP4F11, CYP4F12, CYP4F2, CYP4V2, CYRIA, DARS2, DCAF5, DCK, DCP2, DCPH1, DDC, DDHD2, DDIAS, DDX3Y, DDX60, DENND10, DENND10P1, DENND1B, DEPDC1, DEPDC1B, DEPDC5,
DEPTOR, DERA, DGKH, DGKZ, DHFR, DHFR2, DHRS2, DHRS3, DHRSX, DHX38, DIAPH3, DLGAP5, DMTN, DNAAF3, DNAAF9, DNAJB4, DNAJB9, DNAJC12, DNAJC3, DOC2A, DOCK4, DOK6, DOK7, DPAGT1, DPY19L4,
DPYSL5, DRAM1, DUS4L, DUSP1, DUSP16, DUSP19, DYNLT3, DZIP3, E2F5, EARS2, ECI2, ECT2, EDEM3, EDN1, EEA1, EEIG2, EFCAB11, EFCAB3, EFS, EGF, EGFL7, EGR1, EIF1AX, EIF1AY, EIF1B,
EIF2AK3, EIF4B, EIF4EBP1, EIF5A2, ELF1, ELF3, ELF5, ELMO3, ELOVL1, ELOVL6, EMB, EML5, ENPP5, EPB41L2, EPB41L5, EPHA7, EPHX4, ERAP1, ERBB2, ERBIN, ERCC4, ERCC6, ERI2, ERO1B, ESCO1,
ESCO2, ESD, ESPN, ESYT3, ETV3, ETV6, EWSR1, EXOC4, EXOC7, F2RL1, F5, FAAP24, FAM110C, FAM124A, FAM13A, FAM167B, FAM174A, FAM184A, FAM217B, FAM241A, FAM47E, FAM47E-STBD1, FAM53C, FAM91A1, FANCA,
FANCD2, FAS, FBXL14, FBXO2, FBXO31, FBXO32, FBXO6, FCGBP, FCGR2A, FEM1B, FERMT1, FEZ2, FFAR2, FGD4, FGF7, FGFR1OP2, FGL1, FHIP2A, FIGN, FIGNL2, FKBP14, FKBP6, FMR1NB, FNDC3A, FNDC3B,
FOS, FOSB, FOXN2, FOXN4, FOXRED1, FPGT, FRAT2, FRG1, FRMD4B, FRMD5, FRY, FSIP1, FSTL1, FTH1P19, FTHL17, FUOM, FUT4, FYB2, FZD2, FZD6, G2E3, GALK2, GALNT1, GALNT14, GALNT3,
GALNT4, GAREM2, GARIN4, GAS2, GAS6, GASK1B, GBP1, GBP2, GBP3, GCG, GDE1, GDF15, GDPD3, GEMIN2, GFPT1, GGA1, GGH, GIN1, GINS2, GINS3, GJB1, GJB2, GKAP1, GLG1, GLS,
GMCL1, GMCL2, GMIP, GMNN, GNAS, GNPTAB, GOLGA5, GOLIM4, GOLPH3L, GOLT1A, GOT2, GPATCH2, GPR137B, GPR143, GPR180, GPX8, GRAMD1C, GRAMD4, GRB10, GRB14, GSAP, GSKIP, GSTA1, GSTA2, GSTA3,
GSTA5, GSTCD, GSTT1, GTF2B, GTF2H2, GTF2H2C, GTF2H2C_2, GTSE1, GULP1, H1-2, H1-3, H1-4, H1-5, H2AC12, H2AC21, H2AC4, H2AC7, H2AC8, H2AJ, H2BC11, H2BC13, H2BC18, H2BC5, H3-3A, H3-5,
H3C13, H3C14, H3C15, H3C2, HACD1, HACD2, HADH, HAUS1, HAUS4, HBS1L, HCAR2, HCAR3, HDAC8, HDX, HEATR3, HEATR5A, HECTD2, HEG1, HELZ2, HERPUD1, HES1, HES5, HEXB, HIRIP3, HLTF,
HMGN5, HMMR, HNF4G, HNRNPA3, HNRNPLL, HOMER1, HOMEZ, HOXB2, HOXC12, HOXC8, HPSE2, HRCT1, HROB, HSBP1, HSD17B6, HSD17B7, HSD3B7, HSPA4L, HYCC1, IARS1, IDS, IER3, IER3IP1, IER5, IFI27,
IFI27L1, IFI27L2, IFI35, IFI44, IFI44L, IFIH1, IFIT1, IFIT1B, IFIT2, IGF1, IGF2BP3, IKBIP, IKZF2, IL15, IL17C, IL1R2, IL1RAP, IL4R, IMPA2, ING3, INSIG2, INTS13, INTS14, INTS4, INTS6,
INTS8, IPMK, IRF1, IRF7, IRX3, IRX5, ISG15, ITFG1, ITGA1, ITGA5, ITM2B, ITPRID2, JADE1, JADE2, JAK1, JMY, JPH1, KARS1, KAT2B, KAT8, KAZALD1, KBTBD2, KCNJ3, KCNMA1, KCNU1,
KCTD1, KDM5D, KHDRBS3, KIAA1217, KIAA1328, KICS2, KIF14, KIF16B, KIF18A, KIF20A, KIF20B, KIF2C, KLF10, KLF11, KLF2, KLF4, KLF5, KLF6, KLF8, KLHL36, KLHL5, KLK1, KMO, KNL1, KRABD5,
KRAS, KRCC1, KRT14, KRT17, L3MBTL1, L3MBTL3, LACTB, LAMA1, LAMB1, LAMB3, LAMP2, LARP1B, LARS2, LATS1, LBR, LCN2, LCOR, LCP1, LDAF1, LDHD, LDLR, LGALS8, LGR4, LIPT2, LMNTD2,
LNP1, LNPEP, LNX2, LONP2, LOX, LOXL1, LPAR2, LPAR6, LPCAT2, LRFN2, LRG1, LRIF1, LRRC31, LRRC32, LRRC63, LRRFIP1, LUM, LUZP2, MAB21L4, MADD, MAGEA1, MAGEA10, MAGEA11, MAGEA12, MAGEA2,
MAGEA2B, MAGEA3, MAGEA4, MAGEA6, MAGEA8, MAGEA9, MAGEA9B, MAGEC2, MALL, MAN1A1, MAN2A1, MANEA, MAP1LC3B, MAP1LC3B2, MAP2K6, MAP3K13, MAP3K4, MAP3K8, MAP4K2, MAPK3, MAPK9, MAPKAP1, MARVELD2, MATN4, MBD2,
MBP, MCM7, MCM8, MCTP2, MDM4, ME2, MED30, MED4, MED8, MEIG1, MEIS1, MELK, METTL15, METTL15P1, METTL18, METTL4, MFSD8, MGAT4A, MICA, MICB, MINDY1, MIOX, MIPEP, MKI67, MKLN1,
MKRN2OS, MKRN3, MLF1, MLLT3, MLYCD, MMD, MMP10, MMP15, MMP24, MMP7, MMS22L, MMUT, MOB1A, MOCOS, MON1B, MOV10, MPHOSPH6, MR1, MRPL18, MRPL35, MRPS18B, MSANTD4, MSI2, MTA3, MTCH1,
MTFR1, MTFR2, MTX3, MVD, MVP, MX1, MX2, MYL6, MYNN, MYO1F, MYOM1, MYT1, N4BP2L2, NAA16, NAALADL2, NADK2, NAIP, NARS1, NAV3, NBEAL1, NCAPG2, NCAPH2, NCEH1, NCOA1, NDC1,
NDC80, NDUFV2, NDUFV3, NEIL3, NEK2, NEK3, NEMP2, NEURL3, NFATC1, NFIA, NFIB, NFIL3, NFKB1, NFKBIZ, NGDN, NHLRC2, NHLRC3, NINL, NIPAL1, NIPAL3, NIPSNAP3A, NIPSNAP3B, NKX2-1, NLGN4X, NLGN4Y,
NLN, NLRX1, NMB, NMRK1, NOD1, NOTCH2, NOVA1, NOX1, NPHS2, NPL, NR2F1, NR4A2, NRAS, NRBF2, NRIP1, NRM, NSD2, NSMCE4A, NTAN1, NUCKS1, NUDT1, NUDT15, NUDT21, NUDT4, NUDT7,
NUF2, NUP35, NUP58, NUP62CL, NUP93, NUPR1, NUPR2, OAS2, OAS3, OASL, OCLN, OGFRL1, ONECUT3, OR51E1, OSBP2, OSBPL1A, OSCAR, OSMR, OXR1, P2RX5, P2RY2, PABIR2, PAG1, PAGR1, PAK1,
PALM3, PAN3, PANK3, PAPSS1, PARP14, PARP8, PARPBP, PBK, PBX3, PCBD1, PCCA, PCDHB13, PCDHB16, PCDHB8, PCDHGB1, PCGF5, PCNA, PDCD10, PDCD6, PDE4D, PDE4DIP, PDE6C, PDGFRL, PDIA6, PDIK1L,
PDK2, PDK3, PDLIM3, PDS5A, PDSS2, PER3, PERP, PEX13, PEX3, PEX6, PGAP6, PHAF1, PHKB, PHLPP1, PHTF1, PHTF2, PIF1, PIGC, PIGN, PIGR, PINK1, PJVK, PKIB, PKMYT1, PLA2G15,
PLA2G2A, PLA2G3, PLA2G4A, PLAC1, PLAU, PLCB2, PLCB4, PLCD1, PLEKHA2, PLEKHF2, PLEKHG5, PLEKHS1, PLG, PLGRKT, PLK1, PLK4, PLPP2, PLPP3, PLPP5, PLPPR1, PLSCR1, PMAIP1, POC1A, POC1B, POC1B-GALNT4,
POLA2, POLR1D, POU2AF3, PPA2, PPARGC1A, PPEF1, PPFIBP2, PPIB, PPM1M, PPM1N, PPME1, PPP1R15A, PPP1R1C, PPP1R21, PPP2R3B, PPP2R5A, PPP2R5C, PPP3CA, PPP3CB, PPT2, PRB1, PRB2, PRB3, PRB4, PRDX3,
PRDX4, PRH1, PRH2, PRIM1, PRIM2, PRKAA2, PRKACB, PRKD1, PRMT9, PROCR, PROS1, PRR11, PRSS22, PRSS27, PRSS8, PRXL2A, PSAT1, PSKH1, PSMB9, PSME2, PSMG2, PSRC1, PTBP3, PTGR3, PTGS2,
PTPN11, PTPN13, PTPN14, PTPN2, PTPRK, PTPRR, PTTG1, PTTG2, PTTG3P, PUDP, PUS10, RAB26, RAB27B, RABGGTB, RAD51B, RAD54B, RALGPS1, RANBP3L, RAP2C, RAPH1, RASA1, RASD1, RASGRP2, RASL10B, RASL11A,
RASSF5, RBFOX2, RBL2, RBM33, RBM47, RBMX, RBP7, RBPMS, RCAN3, RDH10, RDH12, RDM1, RELCH, REPS2, RFC3, RFX6, RGMA, RGS14, RGS17, RHBG, RHOV, RIC1, RIMS3, RIN2, RIOK2,
RIPOR2, RIT2, RMI2, RNASE4, RNASEH2B, RNF103, RNF144B, RNF145, RNF148, RNF170, RNF207, RNF216, RNF223, RNF26, RNF38, RNF40, RNF43, RNFT1, RNMT, ROCK1, ROCK2, ROGDI, RPH3A, RPRD1A, RPRML,
RPS29, RPS6KA3, RPS6KA6, RRN3, RRN3P2, RSBN1, RSBN1L, RSRC1, RTKN2, RTN4IP1, RTTN, RUMY1, RUMY2, RUMY3, RUMY4, RYR2, S100A13, S100A4, S100PBP, SACK1D, SACK1F, SACK1G, SACM1L, SACS, SALL2,
SAMD13, SAMD8, SASS6, SBF2, SBSN, SCAI, SCIN, SCNN1A, SEC23B, SEC24A, SEC24D, SEH1L, SELENOV, SELL, SEMA3C, SEMA4F, SEPHS2, SEPSECS, SEPTIN12, SERPINI1, SETD7, SETDB2, SGMS1, SGO1, SH3BGRL,
SH3RF1, SHC1, SHCBP1, SHISA3, SHKBP1, SHLD1, SI, SIAH1, SIDT1, SIPA1, SIX1, SKA1, SKA3, SLAIN1, SLC10A7, SLC16A10, SLC16A14, SLC16A2, SLC16A9, SLC17A5, SLC19A2, SLC1A3, SLC22A10, SLC22A25, SLC22A3,
SLC22A9, SLC25A15, SLC25A35, SLC30A4, SLC30A6, SLC33A1, SLC35A3, SLC35G1, SLC36A4, SLC38A1, SLC38A10, SLC38A2, SLC38A6, SLC4A9, SLC50A1, SLC51A, SLC60A1, SLC66A3, SLC6A9, SLC7A11, SLC7A5, SLC9A5, SLCO5A1, SLITRK6, SLX4,
SMC4, SMG1, SMG5, SMIM14, SMIM5, SMN1, SMN2, SMPDL3A, SNAI1, SNPH, SNX10, SNX30, SOD2, SOHLH2, SON, SORBS1, SOS2, SOWAHD, SP110, SP4, SPACA4, SPAG4, SPAG5, SPDL1, SPINK1,
SPINK5, SPOP, SPPL2A, SPRY1, SPRYD7, SPTLC3, SQOR, SREBF1, SRGAP2, SRGAP3, SRPK2, SSBP2, SSX1, SSX2, SSX2B, SSX3, SSX4, SSX4B, SSX5, SSX6P, SSX7, SSX8P, SSX9P, ST3GAL4, ST6GALNAC4,
ST7, STAG2, STARD13, STARD4, STAT1, STEAP2, STK17B, STON1, STON1-GTF2A1L, STRADB, STUM, STX3, STXBP6, SUCLA2, SUCLG2, SULT2B1, SUSD6, SUV39H1, SUV39H2, SV2C, SVIP, SWAP70, SYBU, SYNGR1, SYNM,
SYPL1, SYTL4, TAB3, TAF4B, TAF5, TANK, TAPBP, TAPBPL, TASOR2, TBC1D31, TBC1D4, TBC1D8B, TBPL1, TBX5, TCEA1, TCEAL8, TCEAL9, TCF4, TCF7L2, TCIM, TCOF1, TDRD1, TESK2, TET2, TEX30,
TFF3, TFPI, TFRC, TGDS, TGFBR3L, TGIF1, TGM3, THEM4, TJP3, TK2, TLCD4, TLE3, TLL1, TLR2, TLR3, TM7SF3, TMBIM6, TMC6, TMC8, TMED5, TMEM116, TMEM135, TMEM160, TMEM167B, TMEM17,
TMEM170A, TMEM184C, TMEM229B, TMEM267, TMEM33, TMEM35B, TMEM38B, TMEM41B, TMEM45A, TMEM60, TMEM64, TMEM87A, TMEM94, TMOD3, TMPO, TMPPE, TMPRSS11E, TMPRSS13, TMSB4X, TMTC3, TMX4, TNF, TNFAIP3, TNFAIP8, TNFRSF14,
TNFSF10, TNFSF15, TNFSF4, TNNT1, TNS4, TOB1, TOX3, TPGS2, TPM4, TPX2, TRAK1, TRAM2, TRAP1, TRAPPC13, TRAPPC2L, TRIB1, TRIM2, TRIM34, TRIM68, TRIP13, TROAP, TRPS1, TSC1, TSHZ1, TSPAN12,
TSPAN6, TSPAN8, TSTD3P, TTBK2, TTC29, TTC39A, TTC39B, TTF2, TTK, TTPA, TTR, TUBA1C, TUBB, TUBB2A, TUBB4A, TUBB6, TUBGCP4, TUG1, TUSC1, TWSG1, TXK, TXNDC11, TXNDC5, TXNIP, UBD,
UBE2C, UBFD1, UBR2, UGT2B10, UGT2B11, UGT2B15, UGT2B17, UGT2B28, UGT2B4, UGT2B7, UGT8, ULK2, UNC13B, USP10, USP11, USP15, USP31, USP45, USP6NL, USP9Y, UTP14A, UTP14C, VAC14, VASP, VAX1,
VDR, VNN1, VPREB3, VPS4B, VSIG10, VWA2, VWA8, VWF, WAPL, WASF3, WDR4, WDR41, WDR59, WHRN, WLS, WNK3, WNT4, WTAP, WWOX, XBP1, XIAP, XPO4, YES1, YIPF4, YLPM1,
ZAR1L, ZBBX, ZBED3, ZBTB21, ZBTB25, ZBTB26, ZC3H12A, ZC3H12C, ZCCHC24, ZCCHC7, ZDHHC13, ZDHHC15, ZDHHC17, ZDHHC20, ZFP1, ZFP82, ZHX1, ZIC2, ZIC5, ZIK1, ZKSCAN2, ZMYM2, ZMYM6, ZMYND15, ZNF107,
ZNF136, ZNF174, ZNF208, ZNF248, ZNF267, ZNF277, ZNF319, ZNF333, ZNF383, ZNF488, ZNF532, ZNF585A, ZNF585B, ZNF605, ZNF703, ZNF729, ZNF836, ZNF841, ZNF880, ZNF91, ZNF99, ZNG1A, ZNG1B, ZNG1C, ZNG1E,
ZNG1F, ZNRF2, ZNRF3, ZPLD1, ZSCAN20, ZWILCH, ZYG11B
